Organism: Drosophila melanogaster
Source: FlyBase gene groups

Members (9):
EMC1, EMC10, EMC2B, EMC3, EMC4, EMC5, EMC6, EMC7, EMC8-9

Gene group: Er membrane protein complex emc2b variant (EMC2B)
Identifier: FBgg0001812
Parent terms: subgroup of Er membrane protein complexes (EMPC)
